# PD092873

Organism: Homo sapiens
Source: Probes & Drugs

Targets (4):
- HTR1A (5-hydroxytryptamine receptor 1A): cellular pActivity 7.1
- HTR2A (5-hydroxytryptamine receptor 2A): biochemical pActivity 5.47
- DRD2 (dopamine receptor D2): biochemical pActivity 6.76
- HTR7 (5-hydroxytryptamine receptor 7): cellular pActivity 8.15
